Organism: Homo sapiens
Source: miEAA, NPInter mature

microRNAs (4):
- hsa-miR-145-3p
- hsa-miR-199a-5p
- hsa-miR-199b-5p
- hsa-miR-5195-3p

microRNA set: CEP63
